# PPM1F

Organism: Homo sapiens
Source: miEAA, miRTarBase mature

microRNAs (61):
hsa-miR-450b-3p hsa-miR-6817-5p hsa-miR-619-5p hsa-miR-4755-3p hsa-miR-5088-5p hsa-miR-4469 hsa-miR-149-5p hsa-miR-769-3p hsa-miR-4269 hsa-miR-4651 hsa-miR-608 hsa-miR-516a-3p hsa-miR-6814-5p hsa-miR-638 hsa-miR-6752-5p hsa-miR-208b-5p hsa-miR-6756-5p hsa-miR-6821-3p hsa-miR-4673 hsa-miR-6075 hsa-miR-324-5p hsa-miR-7155-3p hsa-miR-1825 hsa-miR-4713-3p hsa-miR-5699-5p
hsa-miR-7110-5p hsa-miR-6842-5p hsa-miR-6849-3p hsa-miR-6720-5p hsa-miR-3136-3p hsa-miR-1291 hsa-miR-6799-3p hsa-miR-593-5p hsa-miR-3140-3p hsa-miR-7106-3p hsa-miR-6506-5p hsa-miR-6803-3p hsa-miR-516b-3p hsa-miR-5006-5p hsa-miR-874-5p hsa-miR-5586-5p hsa-miR-6715b-5p hsa-miR-4727-5p hsa-miR-4721 hsa-miR-2115-5p hsa-miR-5580-5p hsa-miR-6732-5p hsa-miR-208a-5p hsa-miR-7162-5p hsa-miR-186-5p
hsa-miR-24-3p hsa-miR-630 hsa-miR-4645-5p hsa-miR-3173-5p hsa-miR-3149 hsa-miR-6766-5p hsa-miR-4769-3p hsa-miR-512-3p hsa-miR-6775-3p hsa-miR-6512-3p hsa-miR-4655-3p
